AP-3 adaptor complex binding
Xenopus laevis, Gene Ontology annotations

Binding to an AP-3 adaptor complex. The AP-3 adaptor complex is a heterotetrameric AP-type membrane coat adaptor complex that consists of beta3, delta, mu3 and sigma3 subunits and is found associated with endosomal membranes. In at least humans, the AP-3 complex can be heterogeneric due to the existence of multiple subunit isoforms encoded by different genes (beta3A and beta3B, mu3A and mu3B, and sigma3A and sigma3B).

Identifier: GO:0035651
Parent terms: is a protein-containing complex binding
Aspect: molecular function
Evidence codes: ISS sequence or structural similarity

Genes annotated directly (1):
- pi4k2a.L (phosphatidylinositol 4-kinase type 2 alpha L homeolog): enables, ISS
